Organism: Escherichia coli K-12
Source: Gene Ontology annotations
Aspect: molecular function
Evidence codes: IBA biological aspect of ancestor; IDA direct assay; IEA electronic annotation

Genes annotated directly (2):
- hisF: enables, IDA PMID:8494895; IEA; IBA
- hisH: enables, IDA PMID:8494895; IBA; IEA

Complexes and other annotated entities (1):
- Imidazole glycerol phosphate synthase complex: enables, IDA PMID:8494895

GO term: imidazoleglycerol-phosphate synthase activity
Catalysis of the reaction: phosphoribulosylformimino-AICAR-P + L-glutamine = D-erythro-imidazole-glycerol-phosphate + aminoimidazole carboxamide ribonucleotide + L-glutamate + 2 H+.
Identifier: GO:0000107
Synonyms: imidazole glycerol phosphate synthase activity; imidazoleglycerol phosphate synthase activity
Parent terms: is a pentosyltransferase activity
